prechordal plate formation
Homo sapiens, Gene Ontology annotations

The formation of the prechordal plate. The prechordal plate is a thickening of the endoderm at the cranial end of the primitive streak formed by the involution of Spemann's organizer cells. The prechordal plate and the notochord induce the formation of the neural plate from the overlying ectodermal cells.

Identifier: GO:0021501
Parent terms: is a anatomical structure formation involved in morphogenesis; part of nervous system development
Aspect: biological process
Evidence codes: IEA electronic annotation

Genes annotated directly (1):
- SSBP3 (single stranded DNA binding protein 3): involved in, IEA
